# GPI mannosyltransferase activity

Organism: Macaca mulatta
Source: Gene Ontology annotations
Aspect: molecular function
Evidence codes: IEA electronic annotation

Catalysis of the transfer of an alpha-D-mannosyl residue from dolichol-P-mannose to GlcN-acyl-PI bearing 0-3 mannoses during formation of the GPI precursor.

Genes annotated directly (2):
- PIGV (phosphatidylinositol glycan anchor biosynthesis class V): enables, IEA
- PIGM (phosphatidylinositol glycan anchor biosynthesis class M): enables, IEA

Further genes annotated to more specific terms (2):
PIGZ, PIGB

Identifier: GO:0004376
Synonyms: glycolipid mannosyl transferase activity
Parent terms: is a mannosyltransferase activity
Child terms with annotated genes: dol-P-Man:Man(1)GlcN-acyl-PI alpha-1,6-mannosyltransferase activity (1); dol-P-Man:Man(2)GlcN-acyl-PI alpha-1,2-mannosyltransferase activity (1); dol-P-Man:Man(3)GlcN-acyl-PI alpha-1,2-mannosyltransferase activity (1); dol-P-Man:GlcN-acyl-PI alpha-1,4-mannosyltransferase activity (1)
